Organism: Homo sapiens
Source: Enrichr library Rummagene signatures
Set type: gene sets mined from supplementary tables of open-access papers
Resource: https://rummagene.com/

Labelled down (244):
ABI1 ACSF2 ACVR2A ADAM10 ADAM9 ADAMTS20 AKIRIN2 ALDH1A3 ANGPTL2 ANO10 APH1A APP APPL1 ARF4 ARRB1 ASB6 ATF4 ATP2B4 B4GALT1 BMPR2 C1QA CACNA2D1 CALCOCO1 CALCRL CCNI
CCPG1 CD164 CD47 CD81 CDC23 CDC40 CDK5RAP1 CDK6 CERS6 CFH CHD3 CLCN5 CLN8 CLTC CPSF3 CRIM1 CS CSNK1A1 CTNNA1 CUL1 CUL4A CWC22 CXCL12 CYFIP1 CYP2J2
DDX39A DLK1 ECHDC2 EFTUD2 EGLN2 EIF2A EIF3L ELP2 EXT1 FAT1 FDFT1 FERMT2 FEZ1 FHL1 FIS1 FKBP8 FN1 FRRS1 FRS2 FSCN1 FYN GCDH GGNBP2 GMNN GNAI3
GOPC GPAM GPC3 GPD1L HACL1 HADH HADHA HIF1A HPS1 HSD11B1 HSPH1 HYAL2 ID2 IDH3B IFT57 IL13RA1 IL6ST ING2 ING4 INSR IPCEF1 KAT7 KATNA1 KDR KHDRBS1
KLF6 L2HGDH LDB1 LIMA1 LIN54 LRPPRC LRRK2 LSG1 LYST M6PR MAGOHB MAP1S MAP3K7 MAPK6 MAPK8 MAPK9 MCTS1 MED24 MED27 MEF2A MLX MOCS2 MORC3 MSRB1 MSRB2
MYH3 MYLK NAE1 NCAPH NCOA2 NDN NFKB1 NFX1 NNT NONO NPC1 NR3C1 NSF OGT OLFM1 PACSIN3 PAFAH1B1 PAPOLA PCF11 PDCD7 PDE3A PDGFD PDS5B PEX19 PGM2
PHF6 PIGC PITPNC1 PLOD2 PPHLN1 PPP6R3 PRMT1 PRPF4 PSMD10 PSMD7 PTPN11 PTPRF PYGL RAB3GAP2 RANBP2 RARS1 RBM5 RELA RFK RLIM RNF10 RNF114 RNPS1 RO60 RRAGC
SAFB2 SAMHD1 SAR1B SBDS SEC23B SEMA6D SENP5 SERPING1 SF3B1 SF3B2 SFXN1 SGK1 SGMS1 SH3GL1 SLC11A2 SLC31A2 SLC37A4 SLC39A1 SLC4A2 SLC7A1 SMARCA5 SMC4 SND1 SNX3 SON
SP140 SP140L SPIN1 SRRT STK17B STX12 STX7 SWAP70 SYNRG SYPL1 TAX1BP1 TBK1 TEAD1 TENT2 TFRC THG1L THY1 TIMM9 TMED10 TRAF6 TRIP12 TSPAN7 TXNIP TXNRD1 TYW1
TYW1B UBA5 UBE3A UNC45B USP16 USP39 USP7 USP9X VCL VLDLR WDR48 YIPF5 YY1 ZDHHC3 ZMYM4 ZNF322 ZNF770 ZRANB2 ZW10

Set: PMC3102668-pone.0019774.s020.xls-LR Vs LT Prenatal-Down-Human Gene
Study: PMC3102668
